Organism: Schizosaccharomyces pombe
Source: PomBase single-locus phenotype annotations

Genes whose perturbation gives this phenotype (1):
- hva22 (ER membrane organization protein, HVA22/TB2/DP1 family protein): hva22delta (deletion, microscopy) PMID:37939137

Phenotype: abnormal autophagosomal enclosure during nucleophagy
A cellular process phenotype in which the encapsualtion of the autophagosomal cargo by the autophagosomal structure is abnormal.
Identifier: FYPO:0008388
Parent terms: is a abnormal autophagy
